Organism: Homo sapiens
Source: DisGeNET, all sources
Class: Finding

Score 0.1 to 0.3 (38):
- ARHGDIA (Rho GDP dissociation inhibitor alpha)
- SCARB2 (scavenger receptor class B member 2)
- CRYAB (crystallin alpha B)
- CSF1R (colony stimulating factor 1 receptor)
- DCTN1 (dynactin subunit 1)
- FHL1 (four and a half LIM domains 1)
- GRN (granulin precursor)
- HLA-DQB1 (major histocompatibility complex, class II, DQ beta 1)
- NPHS1 (NPHS1 adhesion molecule, nephrin)
- PEX10 (peroxisomal biogenesis factor 10)
- PLEC (plectin)
- POLG (DNA polymerase gamma, catalytic subunit)
- PRNP (prion protein (Kanno blood group))
- PSEN1 (presenilin 1)
- SFTPB (surfactant protein B)
- SGCG (sarcoglycan gamma)
- SNCA (synuclein alpha)
- NPHS2 (NPHS2 stomatin family member, podocin)
- EPM2A (EPM2A glucan phosphatase, laforin)
- DYSF (dysferlin)
- PLA2G6 (phospholipase A2 group VI)
- BAG3 (BAG cochaperone 3)
- DNAJC6 (DnaJ heat shock protein family (Hsp40) member C6)
- NR1H4 (nuclear receptor subfamily 1 group H member 4)
- PNKP (polynucleotide kinase 3'-phosphatase)
- ATP13A2 (ATPase cation transporting 13A2)
- TARDBP (TAR DNA binding protein)
- CHMP2B (charged multivesicular body protein 2B)
- COQ6 (coenzyme Q6, monooxygenase)
- GDAP1 (ganglioside induced differentiation associated protein 1)
- PLEKHG5 (pleckstrin homology and RhoGEF domain containing G5)
- PANK2 (pantothenate kinase 2)
- DNAJC5 (DnaJ heat shock protein family (Hsp40) member C5)
- LYRM7 (LYR motif containing 7)
- NAXE (NAD(P)HX epimerase)
- C9orf72 (C9orf72-SMCR8 complex subunit)
- MFSD8 (major facilitator superfamily domain containing 8)
- NHLRC1 (NHL repeat containing E3 ubiquitin protein ligase 1)

Disease: Rapidly progressive
UMLS: C1838681
